Organism: Caenorhabditis elegans
Source: Alliance of Genome Resources disease annotations
Evidence codes: IEA electronic annotation

Associated genes (3):
- nhr-25 (Nuclear hormone receptor family member nhr-25): implicated via orthology, IEA based on Nr5a1 (Rno)
- spr-2 (Suppressor of presenilin-2): implicated via orthology, IEA based on TSPYL1 (Hsa)
- gei-1 (START domain-containing protein): implicated via orthology, IEA based on STARD8 (Hsa), cv-c (Dme)

Further genes annotated to more specific terms (41):
- qua-1 (Protein qua-1)
- maoc-1 (MaoC-like domain-containing protein)
- ZC443.1 (NADP-dependent oxidoreductase domain-containing protein)
- sws-1 (SWIM-type domain-containing protein)
- wrt-1 (Warthog protein 1 N-product)
- clpp-1 (ATP-dependent Clp protease proteolytic subunit 1, mitochondrial)
- lmn-1 (Lamin-1)
- C56G3.2 (NADP-dependent oxidoreductase domain-containing protein)
- wrt-6 (Warthog protein 6 N-product)
- nhr-48 (Nuclear hormone receptor family member nhr-48;Nuclear receptor domain-containing protein)
- exc-15 (NADP-dependent oxidoreductase domain-containing protein)
- ifc-1 (Intermediate filament protein ifc-1)
- F53F1.2 (NADP-dependent oxidoreductase domain-containing protein)
- wrt-4 (Warthog protein 4 N-product)
- C01G5.5 (NADP-dependent oxidoreductase domain-containing protein)
- wrt-7 (Warthog protein 1)
- Y39G8B.1 (NADP-dependent oxidoreductase domain-containing protein)
- grd-11 (GRounDhog (hedgehog-like family))
- mrps-22 (Mitochondrial Ribosomal Protein, Small)
- ifa-1 (Intermediate filament protein A;Intermediate filament protein ifa-1)
- cyp-44A1 (putative cytochrome P450 CYP44)
- lars-2 (leucine--tRNA ligase)
- C07D8.6 (NADP-dependent oxidoreductase domain-containing protein)
- sox-4 (Sex-determining region Y protein)
- ifb-2 (Intermediate filament protein ifb-2)
- wrt-8 (Warthog protein 8 N-product)
- dhs-28 (Ketoreductase domain-containing protein)
- rha-2 (Putative ATP-dependent RNA helicase rha-2)
- daf-12 (Nuclear hormone receptor HR3;Nuclear hormone receptor family member daf-12)
- unc-55 (Nuclear hormone receptor unc-55)
- fshr-1 (G-protein coupled receptors family 1 profile domain-containing protein)
- mua-6 (Intermediate filament protein ifa-2)
- dap-3 (Small ribosomal subunit protein mS29)
- grd-1 (Ground-like domain-containing protein)
- twnk-1 (SF4 helicase domain-containing protein)
- ifa-3 (Intermediate filament protein ifa-3)
- hars-1 (Histidine--tRNA ligase)
- hog-1 (HintN domain-containing protein)
- grd-2 (Ground-like domain-containing protein)
- npp-5 (Nuclear pore complex protein 5)
- eral-1 (GTPase Era, mitochondrial)

Disease: gonadal dysgenesis
A disorder of sexual development that is characterized by a progressive loss of germ cells on the developing gonads of an embryo.
Identifier: DOID:14447
Synonyms: gonadal agenesis; gonadal dysgenesis syndrome
Parent terms: is a disorder of sexual development; is a hypogonadism
Child terms with annotated genes: Perrault syndrome (8); dilated cardiomyopathy-hypergonadotropic hypogonadism syndrome (6); 46,XX sex reversal (3); 46,XY complete gonadal dysgenesis (21); 46 XX gonadal dysgenesis (5); Turner syndrome (2)
